Organism: Salmonella enterica Typhimurium LT2
Source: iModulonDB, dataset core
Method: independent component analysis of an RNA expression compendium
Expression variance explained: 0.52%

Member genes:
- rcsA (STM1982): positive transcriptional regulator of capsular/exo- polysaccharide synthesis (LuxR/UhpA family) [Transcription]
- wcaM (STM2099): putative colanic acid biosynthesis protein [Function unknown]
- wcaL (STM2100): putative glycosyl transferase [Cell wall/membrane/envelope biogenesis]
- wcaK (STM2101): putative galactokinase [Function unknown]
- wzxC (STM2102): putative export protein [Function unknown]
- wcaJ (STM2103): putative UDP-glucose lipid carrier transferase [Cell wall/membrane/envelope biogenesis]
- cpsG (STM2104): phosphomannomutase [Carbohydrate transport and metabolism]
- manC (STM2105): mannose-1-phosphate [Cell wall/membrane/envelope biogenesis]
- wcaI (STM2106): putative glycosyl transferase [Carbohydrate transport and metabolism]
- wcaG (STM2108): bifunctional GDP fucose synthetase [Carbohydrate transport and metabolism]
- gmd (STM2109): GDP-D-mannose dehydratase [Coenzyme transport and metabolism]
- wcaF (STM2110): putative acyltransferase [Function unknown]
- wcaE (STM2111): putative transferase [Function unknown]
- wcaD (STM2112): putative colanic acid polymerase [Function unknown]
- wcaC (STM2113): putative glycosyl transferase [Cell wall/membrane/envelope biogenesis]
- wcaB (STM2114): putative acyl transferase [Amino acid transport and metabolism]
- wcaA (STM2115): putative glycosyl transferase [Cell wall/membrane/envelope biogenesis]
- wzc (STM2116): putative tyrosine-protein kinase [Cell cycle control, cell division, chromosome partitioning]
- wzb (STM2117): putative protein-tyrosine-phosphatase [Signal transduction mechanisms]
- wza (STM2118): putative polysaccharide export protein [Cell wall/membrane/envelope biogenesis]
- ygaC (STM2801): putative cytoplasmic protein [Function unknown]
- yjbE (STM4222): putative outer membrane protein
- yjbF (STM4223): putative outer membrane lipoprotein [Cell wall/membrane/envelope biogenesis]
- yjbG (STM4224): putative periplasmic protein [Function unknown]

iModulon: rcsA;rcsB iModulon
Regulator: rcsA;rcsB
Category: Uncharacterized
Overlap with the known regulon: precision 56%, recall 38%
